cell morphogenesis
Xenopus tropicalis, Gene Ontology annotations

The developmental process in which the size or shape of a cell is generated and organized.

Identifier: GO:0000902
Synonyms: cellular morphogenesis
Parent terms: is a anatomical structure morphogenesis
Child terms with annotated genes: epithelial cell morphogenesis (6); platelet morphogenesis (2); cell morphogenesis involved in neuron differentiation (155); cell projection morphogenesis (247); lens fiber cell morphogenesis (1)
Aspect: biological process
Evidence codes: IBA biological aspect of ancestor; IEA electronic annotation; IMP mutant phenotype

Genes annotated directly (3):
- fat3 (FAT atypical cadherin 3): acts upstream of or within, IEA
- fry (FRY microtubule binding protein): acts upstream of or within, IEA | involved in, IBA
- fryl (FRY like transcription coactivator): acts upstream of or within, IEA | involved in, IBA

Genes annotated directly: involved in, IBA (33):
- cdh15 (cadherin 15)
- cap1 (cyclase associated actin cytoskeleton regulatory protein 1)
- cdhr2 (cadherin related family member 2)
- cyfip2 (cytoplasmic FMR1 interacting protein 2)
- cdh11 (cadherin 11)
- cdh7 (cadherin 7)
- cyfip1 (cytoplasmic FMR1 interacting protein 1)
- lratd1 (LRAT domain containing 1)
- cdh10 (cadherin 10, type 2 (T2-cadherin))
- cdh1 (cadherin 1, type 1)
- cdh19 (cadherin 19, type 2)
- cdh13 (cadherin 13)
- cdh12 (cadherin 12, type 2 (N-cadherin 2))
- capzb (capping actin protein of muscle Z-line subunit beta)
- celsr3 (cadherin EGF LAG seven-pass G-type receptor 3)
- nckap1l (NCK-associated protein 1-like)
- cdh22 (cadherin 22)
- cdh18 (cadherin 18)
- cdh16 (cadherin 16)
- nckap1 (NCK-associated protein 1)
- cdh4 (cadherin 4)
- cdh9 (cadherin 9, type 2 (T1-cadherin))
- cdh2 (cadherin 2)
- cdh24 (cadherin 24)
- cdh8 (cadherin 8)
- cdh20 (cadherin 20)
- cdh5 (cadherin 5)
- cdh3 (cadherin 3)
- cdh26 (cadherin 26)
- LOC101733157 (cadherin-related family member 5)
- cdh17 (cadherin 17)
- LOC100492690 (cadherin-like protein 26)
- cdh6 (cadherin 6)

Shown not to apply (1):
- shroom2 (shroom family member 2): acts upstream of or within, IMP PMID:16987870

Further genes annotated to more specific terms (258):
slitrk2 nrcam LOC116406969 LOC116411656 chl1 tenm3 unc5c nrk ptpro lamb4 map1b LOC100486032 stk35 grhl2 unc5d LOC116406651 LOC100488704 abitram pdzd7 raph1 ntf4 ppp1r12a LOC100490567 chn1 LOC100496269
map1s robo1 LOC108645269 ntng1 sema7a LOC116412384 XB22169588 efnb2 aplp1 rilpl2 tmem108 efna4 myo16 gas7 LOC116407991 slitrk3 flrt3 LOC101732101 slitrk1 LOC100487727 LOC100495971 ngf efna2 epha8 plxna4
sema3a LOC116411592 nptn mpl unk sdc2 sema6a dbnl pak1 ephb1 lamc2 celsr2 nyap1 crb1 LOC116411657 efna1 LOC108645634 LOC116410387 cntn4 LOC108645372 ephb2 LOC101730936 nfasc nexn nrp2
LOC100493985 pof1b sema6b slit3 cdk5r1 sema6d dchs2 epha5 l1cam tenm4 nrn1l vasp LOC101735228 evl epha2 sema4a plppr4 ntn4 cfap418 LOC108645698 nptx1 cntn5 epha3 LOC116407992 sptbn4
whrn LOC116406967 sema3f epha7 abi1 sdk2 LOC116408223 sema4d myot tenm2 slit1 actg1 ctnnd2 sema5b ssna1 tnik sema6c ventx2.2 ctnna2 LOC116412251 unc5b LOC101732166 myo10.2 pacsin1 ryk
sema3e bmp7 lama1 rb1 LOC116406970 sema3b sema3d dscaml1 btbd3 LOC116409475 XB5969698 abi2 qars1 arhgef25 notch3 bdnf lama5 sema4b myo9b abi3 slitrk4 foxb1 LOC116406966 LOC100498128 LOC101733468
epha6 slitrk6 slitrk5 LOC116406972 LOC101732328 spint2 spg11 LOC108645842 ulk1 cntn2 ankrd16 epha4 lama3 nbeal2 efnb3 kifbp nrp1 rac3 enah LOC116406964 LOC116408021 ankrd55 isl2 ppip5k1 unc5a
zdhhc17 slit2 dag1 LOC116406965 prox1 LOC105947043 cdk5 LOC108645249 LOC100494394 mnx1 cspg5 cntn1 slc39a12 tenm1 LOC100494929 nyap2 dbn1 LOC116410899 rilpl1 draxin LOC108645398 LOC116410493 ark2c dcc efnb1
ankrd27 neo1 sipa1l3 LOC101730221 LOC116409704 LOC116411710 app cntnap1 ephb4 sema3fl map1a ntn1 LOC108648112 map6 dock10 map4k4 usp33 efna3 bsg LOC116408587 notch1 spast efna5 lamb1 ulk2
LOC101733778 dock7 ush1c LOC101732794 llph impact LOC116410878 LOC101734770 plxna1 LOC116412310 LOC116408051 mycbp2 LOC101733330 LOC116411660 sema4c ppp1r12c smo ntng2 LOC116406968 cdk5r2 lamb3 dclk1 LOC116406975 LOC116409467 shtn1
mink1 boc LOC116411572 nrn1 ephb3 LOC116406971 aplp2 sema3c
